Organism: Homo sapiens
Source: Enrichr library Jensen DISEASES
Set type: genes associated with a disease
Resource: http://diseases.jensenlab.org/

Genes (11):
- KANTR (KANTR integral membrane protein)
- IFITM2 (interferon induced transmembrane protein 2)
- DDT (D-dopachrome tautomerase)
- KERA (keratocan)
- GSN-AS1 (GSN antisense RNA 1)
- IRX3 (iroquois homeobox 3)
- KCND2 (potassium voltage-gated channel subfamily D member 2)
- CYLC1 (cylicin 1)
- CRYAA (crystallin alpha A)
- IRX6 (iroquois homeobox 6)
- CTSC (cathepsin C)

Gene list: Cycloplegia
